Phospholipid phosphatase superfamily
Homo sapiens, HGNC gene groups

Identifier: HGNC group 1126
Child terms with annotated genes: Phospholipid phosphatases (PLPP) (7); Phospholipid phosphatase related (PLPPR) (5)

Phospholipid phosphatases (PLPP) (7):
PLPP1, PLPP2, PLPP5, PLPP4, PLPP7, PLPP6, PLPP3

Phospholipid phosphatase related (PLPPR) (5):
- PLPPR4 (phospholipid phosphatase related 4)
- PLPPR5 (phospholipid phosphatase related 5)
- PLPPR1 (phospholipid phosphatase related 1)
- PLPPR2 (phospholipid phosphatase related 2)
- PLPPR3 (phospholipid phosphatase related 3)
